common pathway, dataset: 36pyk
Homo sapiens, Enrichr library Enrichr Users Contributed Lists 2020

Set type: gene lists contributed by users
Resource: https://maayanlab.cloud/Enrichr

Genes (16):
CD44, CXCL5, CXCL6, FGD6, GRPR, HSPB3, KCNA6, MDFI, MYO7B, OGN, PLEKHA7, RPS3, SEMA3F, SFRP2, SLC6A15, TRIB3
